Organism: Xenopus tropicalis
Source: Gene Ontology annotations
Aspect: molecular function
Evidence codes: IEA electronic annotation

Genes annotated directly: enables, IEA (6):
fmo2, MGC89174, LOC100489408, LOC100492603, fmo3, fmo1

GO term: trimethylamine monooxygenase activity
Catalysis of the reaction: N,N,N-trimethylamine + NADPH + H+ + O2 = N,N,N-trimethylamine N-oxide + NADP+ + H2O.
Identifier: GO:0034899
Parent terms: is a oxidoreductase activity, acting on paired donors, with incorporation or reduction of molecular oxygen, NAD(P)H as one donor, and incorporation of one atom of oxygen
